# Decreased circulating IgE concentration

Organism: Homo sapiens
Source: Human Phenotype Ontology gene annotations

An abnormally decreased level of immunoglobulin E (IgE) in blood.

Genes with this phenotype in their diseases (11):
- WAS (WASP actin nucleation promoting factor): Wiskott-Aldrich syndrome (OMIM:301000, 1/1)
- CD40LG (CD40 ligand): hyper-IgM syndrome type 1 (OMIM:308230)
- BTK (Bruton tyrosine kinase): Bruton-type agammaglobulinemia (OMIM:300755, 2/2)
- NBN (nibrin): Nijmegen breakage syndrome (OMIM:251260, 1/1)
- IL2RG (interleukin 2 receptor subunit gamma): T-B+ severe combined immunodeficiency due to gamma chain deficiency (OMIM:300400)
- CD40 (CD40 molecule): hyper-IgM syndrome type 3 (OMIM:606843)
- TCF3 (transcription factor 3): agammaglobulinemia 8b, autosomal recessive (OMIM:619824, 1/1)
- IRF4 (interferon regulatory factor 4): immunodeficiency 131 (OMIM:621097, 1/1)
- BACH2 (BACH transcriptional regulator 2): immunodeficiency 60 (OMIM:618394, 2/3)
- LCK (LCK proto-oncogene, Src family tyrosine kinase): severe combined immunodeficiency due to LCK deficiency (OMIM:615758, 1/1)
- TOM1 (target of myb1 membrane trafficking protein): immunodeficiency 85 and autoimmunity (OMIM:619510, 1/2)

Identifier: HP:0005479
Synonyms: Decreased circulating IgE; Decreased IgE; IgE deficiency
Parent terms: is a Decreased circulating immunoglobulin concentration; is a Abnormal circulating IgE concentration
